# HS695T_SKIN

Organism: Homo sapiens
Source: Harmonizome dataset CCLE Cell Line Proteomics
Set type: cell line
Association: gene-cell line associations by differential expression of genes across cell lines
Measurement: protein expression by mass spectrometry

Melanoma cell line (Cancer Cell Line Encyclopedia)

Genes (317):
NDUFV3, AVEN, GRK6, TRAPPC6A, LRRC8C, COL5A2, UFM1, GPX1, GATA6, KANK4, DPH1, BAIAP2, SNAP91, ZNF511, ALG13, GOLGB1, GATB, C19orf12, LRP1B, CISD2, XIRP1, ATXN7, DCUN1D5, GSE1, ENY2,
LSM7, ATP7A, MED30, PRKRA, LEPROT, LARP4B, CNOT9, SHOC2, AJUBA, CCDC186, BLZF1, ANP32B, ADCY3, AAAS, ECE2, SERPINB4, DTNBP1, ENTR1, HECTD4, HSCB, BABAM1, CCDC175, TMEM126A, NADK2, MVB12A,
STAP2, TRPM7, KIF15, RPS28, ARID4A, POLR1H, GORASP1, TRAF3, AIFM1, RAB1A, PPFIA1, UQCC6, FUBP1, ARHGAP4, ZNF740, PRPF6, ARHGAP25, NPAT, ZNF451, DHX15, GBP4, IL10RB, SASH3, TIMM23, RAB24,
TARS1, RPL32, ERAL1, HPS6, KRT35, CPSF1, CAVIN2, ALDH1L1, CRTC1, GTPBP3, MPC2, MMUT, CBX6, SLC31A1, RPL10A, TRAF4, NAPG, PWWP2A, LTO1, BACE2, KGD4, YES1, IL6ST, CDKN1B, SDHB,
SUPT16H, PDE3B, CLIC4, CDC5L, SH2B1, UIMC1, BCORL1, ARHGAP42, RARS1, UBE2H, ARHGAP1, COBL, MYL4, VRK3, ARHGAP21, MICOS13, RUFY3, RFK, PROM2, RPL11, CA12, MTX1, CYRIB, CREB3L2, NCS1,
SIPA1L1, MARF1, CEP57, GGA2, STK11IP, TUBG1, ARCN1, ZBTB35, SNX15, NDUFC1, DNASE2, OFD1, PITPNA, SLC25A35, RALGAPA2, XRN2, APPL1, MAP3K1, PFDN1, XPO1, ANKFY1, CHERP, IRF2BP1, ILF3, MED22,
SLC25A52, SLC67A1, KIF13B, KDELR3, TPM3, NUDC, MED10, SPP1, AFG2A, KRT12, MFAP1, CHKA, CCDC106, CHCHD7, HSPA1L, EDIL3, BOD1L1, TCHH, EIF4A1, PPP2R5C, MTARC1, UBTD1, TSPAN15, COMMD7, GLT8D1,
MRPL17, ARFGAP3, MAP2, MTMR2, FKBP2, ALDH18A1, SPATS2L, CLIC1, MRPL9, RBBP7, KHDC4, STK25, CNTN1, RBM38, MANSC1, SLC16A7, TCP1, SYK, RPIA, LRRC59, LYN, NCOA7, RBM3, ACTB, USP38,
CD46, CHRAC1, RCOR2, PEX3, STEAP3, BSCL2, ABCE1, SRPK1, CENPF, GATM, CWF19L2, CSTF2T, ZFYVE21, PPP2CA, TRAK2, CNDP2, SEC16A, SCRIB, CHCHD4, NBR1, CYB5R1, FRAS1, NDUFB9, RPA1, IGKC,
PNKD, DVL3, ETFB, LAMTOR2, GSKIP, SURF2, CES1, ZER1, ITGA6, MANEA, NCOA4, TRRAP, SEPTIN9, CTPS1, TAF5, IFT27, EIF4EBP1, PEDS1, PDK3, RASSF2, ANKRD13D, SKIC3, MRI1, RALY, KRT18,
RNGTT, SERINC5, TCF20, NHSL3, RNF10, AK4, PRCC, MLF2, C10orf88, TSR1, CPEB4, FBLN1, TFAP2C, HNRNPUL2, LPIN2, ATXN7L3, GALNT12, SIPA1L2, UTP20, TXNRD3, MARS1, POLR2B, NUP133, ZKSCAN8, PPM1H,
KANSL3, GBA2, RBM22, SELENON, EVL, ADO, SDHAF2, RPS11, TOMM20, EXOC4, DNM2, CDKN2A, TRMT112, SNAP23, PSMC6, CCS, LEMD3, AMFR, PTPRE, NFYA, PRPF31, GDE1, FAM76B, UBQLN2, DEPDC1B,
SACK1H, MAPK9, RAB25, MAP3K4, TMEM184B, GNL2, PIGQ, TIMM10, CDKN2AIP, TMEM214, GRB2, IMPDH2, SPAG9, FN1, C18ORF21, PAG1, HARS1

Link: https://depmap.org/portal/cell_line/HS695T_SKIN
